NAC076 (AT4G36160) (part 4 of 4)
Arabidopsis thaliana, AGRIS AtRegNet

DAP-seq targets, PMID 27203113, continued:
AT5G28637, AT1G26450, AT5MAT, AT5G63930, AT5G40720, MUM2, E13L3, AT1G47317, AT2G20784, EXL6, ALF4, AT1G53070, AT5G51105, AT2G10265, FYPP3, AT1G61640, 5PTASE11, VDAC5, AT3G61680, AT3G05640, AT4G24860, FUT10, CIPK25, AT5G04170, AT5G14850,
LBD10, NAC045, PIRL6, GCT, AT3G42553, FBS2, AT4G18255, AT1G52450, AT1G62840, SBT4.13, AT5G13610, RXF12, ATRX, PHB1, POK, AT3G28790, AT1G11930, GDI1, AT2G45820, AT2G27090, CAX5, ROD1, AT4G28800, AT2G29220, AT5G48570,
AT2G13080, FLA12, AT5G43120, AT2G33350, AT1G06640, CLPC1, AT4G01280, AT2G28390, AT1G30700, OXA1L, MCM5, AT5G54860, AT1G36770, RAT5, AT1G30830, AT1G77730, AT3G22730, AT4G08610, DML2, AT5G01110, RGP3, MIS12, APX3, IQD18, AT1G18120,
AT3G59340, AT5G28937, AT3G29783, AT1G11905, ACP4, AT3G55710, AT3G56810, AT2G17043, AT3G07310, IDD5, CYP94B1, CDPMEK, AT5G53451, AT2G28570, LHCB2.2, AT5G14995, CIL, AT4G15740, AT1G68200, AT1G61160, RRA1, RAN-1, AT3G44970, XYL4, ADR1-L2,
AT3G12710, CCD7, AT1G28610, AT4G34770, PAP14, AT5G57640, AT2G44735, MHK, AT1G49250, AT5G43403, AT1G57580, AT5G06800, TCH4, SR30, AT1G33530, AT3G13830, AT3G13662, AT3G15490, AT3G22920, AT2G41770, CYP706A1, CHX14, SBTI1.1, CID4, TOPP6,
AT4G17470, ADK1, SOB5, AT3G11370, PIF4, AT2G06490, AT4G33070, AT5G53780, EXPA19, AT1G37080, AT5G58640, AT4G34950, AT1G55210, AT1G03106, AT4G38860, CESA4, AT4G29030, AT5G19580, AT4G22490, AT2G29430, AT1G48830, AT5G44380, AT4G00390, AT4G15810, SHOT1,
FUS12, EDA36, AT1G11803, AT3G16175, AT1G32980, AT5G47818, AT3G58420, AT1G36110, TBL4, AT1G65342, AT3G16800, HA8, NADP-ME4, AT4G16935, NAC6, CLE16, AT3G03140, AT5G14940, AT3G42835, PLC2, AT5G24390, AT2G11190, AT1G77570, AT4G24420, AT2G27280,
AT5G19050, AT1G20210, AT1G48540, AT4G32440, TRFL4, AT1G08800, AT3G01690, ADPG1, AT5G04840, AT5G40470, AT2G34890, AT3G13980, AT4G25260, AT2G23690, AT1G28281, UMAMIT20, PHB4, MYB55, HS1, AT5G48370, HIS1-3, AT2G47250, CP31B, AT1G04910, AT4G18905,
AT2G22145, BGLU44, MNS3, AT1G65230, CYP96A8, PAP8, AT5G40830, AT5G63900, RLP43, AT4G18900, AT3G47410, AT5G40590, MGL, AT3G45790, AT3G55600, AT2G44580, AT2G05160, SDH1-2, BASL, AT3G14855, AT3G05770, LCR29, XTR6, AT3G53065, ABCG8,
RGP2, AT3G55190, AT5G60080, AT1G09400, AT4G08108, AT2G28970, AT4G22320, MYB120, AT2G43210, AT3G06920, AT1G62950, MRH6, XTH33, AT5G22470, AT5G03640, AT1G68850, AT4G06658, AT3G29618, CDEF1, AT4G40080, AT5G51260, CYP702A1, AT3G15518, AT1G13820, AT3G47020,
AT1G11200, AT2G05786, AT5G02180, NIA2, bZIP4, SYP72, ATPMEPCRC, AT3G51660, CSY1, AT2G16050, AT3G27220, AT1G60640, AT3G12545, ARP2, YSL3, PMAT2, AT2G34360, AT5G51930, AT4G01860, AT2G35080, AT3G19400, HMT-1, PAP7, ARR9, AT1G71015,
AT1G26911, ABR1, PUM22, AT5G10504, CNBT1, XDH1, SEC22, AT2G06890, AT4G12090, AT2G28090, AT5G37220, AT3G05327, AT2G06980, RKD2, AT1G35590, AT5G16920, AT3G29330, AT5G45240, AT5G15570, AT1G31450, AT3G22150, AT1G50580, AT5G48740, RFR1, MIR837,
AT1G26710, AT3G22723, AT1G30080, ACS4, CAD5, AT5G36080, AT5G47590, ARAB-1, AT3G50560, MLO2, COR27, WRKY29, AT2G07700, AT4G03450, AT1G70750, ABCA5, AT1G24230, AT4G01975, GGPS4, AT1G62480, AGL103, CYP71B14, AT3G52260, SCL14, GSL04,
AT5G06930, MIOX5, AT3G07230, CYP714A2, ETG1, AT2G16905, AT3G54290, DBE1, AT5G14560, GID1B, PUB19, AT5G54045, AT3G22810, AT3G28780, UGT71C2, MIR393b, AT5G13380, UCN, CLV3, RIP5, BAG2, PAH2, GA2OX4, AT5G54365, AT3G23270,
ENODL4, AT5G01320, AT3G43230, AT4G22754, PUM14, AT2G16810, LCR76, AT4G23915, CYP94C1, AT2G20690, AT1G36060, AT5G27310, FRUCT5, AT1G68810, EXO70H3, AT2G28200, BEE2, AT5G35160, RGP4, AT2G36295, FOLB2, AT2G07530, AT5G17725, MS2, AT4G04360,
SUS3, AT5G35780, AT3G18900, AT1G67570, AT3G62890, RTL1, AT5G32825, ARPC3, AT2G27395, ABCI9, AT5G16880, OFP3, AT4G05540, IDL4, AT5G41300, ABCG35, BGLU24, AT2G30830, AT5G57510, AT1G58230, BSK11, IAA2, GATA16, BAM3, AT5G55970,
MES1, AT1G01240, SQE3, AT2G14690, AT1G62970, AT5G15640, AT1G31760, IQD26, ATRER1A, AT3G42330, GMI1, AT2G01840, AT3G19595, BCAT-1, EMB3012, CYCD4;1, AIG1, AT4G40000, AT5G04680, AT2G21080, AT5G48360, CLF, UGT75B1, AT3G29385, YSL2,
AT1G34070, AT4G11730, ARPC1B, AT2G43890, AT3G15970, AT3G30843, BGLU18, AT4G08695, AT4G16030, AT3G44450, AT1G79120, AT2G37660, AT4G20160, AT3G49160, AT3G27870, AT5G54585, AT1G63855, AT3G51410, CYP71B36, DCL1, MBD9, AT1G23037, ELF5A-3, AT5G39850, PLP4,
AT2G32020, AT1G25550, AT1G12650, NAC057, AT4G20420, MYB104, AT3G03790, AT1G33950, AT3G58230, AT1G22570, AT3G50030, PDF1.5, SUS1, GHS1, FUT5, PMAT1, AT5G46720, RKD4, AT4G36210, APX6, AT1G73850, AGL21, AT2G11623, APK2B, CERK1,
RRA2, AT1G78720, PAC, AT1G16770, AT1G62075, AT3G32445, AT4G19160, AT1G11330, BCA3, UGT78D3, AT3G42260, D2HGDH, AT4G31615, AGL51, STP6, AT5G28525, AT4G18380, AT5G61050, SYN3, AT3G14981, AT5G48660, AT1G30050, AT3G28295, AT3G53965, AT3G14520,
TIM50, AT1G06170, PRA1.A3, AT1G73340, AT1G78865, AT5G28190, AT5G29015, BEL1, LRR XI-23, AT1G43580, GTE2, CCR3, FRS3, AT1G71410, AT3G46870, AT5G59530, AT2G17830, AT4G19520, PRN, AT3G16370, APS2, AT1G51810, AT4G28300, AT1G17010, AT3G09550,
AT5G60335, AT1G80450, CDT1B, PSD3, AT5G25400, CDR1, RBP1, AT4G33600, AT1G34150, AT5G24740, AT1G74410, AT4G23500, YLS5, AT5G62150, SARD1, AT5G28690, AT5G42325, CYCD7;1, AT2G05320, FAR6, OPT8, PSD2, MYB28, AT3G49950, CPK5,
AT5G41460, ESP, GPAT1, SCPL45, AT5G05890, AT3G54804, IGMT1, AT3G52900, CESA5, AT1G13920, CASP2, UGT76B1, FYPP1, AT1G75550, AT4G35240, ECP63, AT2G18630, CYCB3;1, AT2G14835, AT2G26030, PLT2, Nek7, AT3G56410, AT1G46840, AT1G66500,
AGT3, EBS3, AT2G19920, LAS1, TRM34, CLE44, AT5G04730, CYP96A11, RR16, AT1G28160, AT3G15040, AT3G01324, AT4G27900, PAB1, AT5G04600, PDK1, BIP3, APG5, SYP31, AT5G60530, FLP1, AO4, AT1G46336, RBL1, DMS3,
AT4G01490, AT5G53960, OFP9, AT5G48610, AT3G01270, AT1G20240, AT3G04715, MYB119, AT1G63630, VIIIA, CSLE1, MSL3, UMAMIT14, LOX3, APY1, LHY, ATL63, SPDS3, AT1G26800, SYTD, CYCB2;3, PDC2, AT1G35780, UBP18, MYB29,
AT3G49832, smB, IPK1, AT3G28420, AT5G33370, AT2G10610, AT4G11940, PIRL4, AT5G57400, BT3, RUP1, KAC2, MYB83, AT5G28463, PSAH2, VEL2, ASHH1, BLH4, AT3G06310, AT3G20541, LCR15, LPLAT2, AT3G19002, LCR54, AGL6,
AT5G16520, AT5G46510, AT2G31990, AT5G15990, AT1G13195, AT3G05540, eIF6B, AT3G24465, AT4G30010, AT1G68620, ABCA6, AT3G45760, AGL86, CHL, OZF2, AT3G26486, GER1, AT1G12855, AT1G73160, PORB, CLC2, HA7, AT4G33490, AT3G57880, NSH3,
AT2G20500, DAZ1, URH2, SHP1, AT2G11220, FLS3, AT2G26780, BSK2, AT4G37170, MCA2, AT4G34450, AT2G16730, AT1G14970, AT2G07720, ANNAT3, RALFL33, AT5G26100, BAG1, TT12, AT2G38255, SERAT2;2, AT3G58730, AT2G44370, AT5G40680, ATSAC1B,
AT1G67050, AT3G58390, PAP28, AT1G80120, AT1G26420, AT2G01220, AT5G03000, PUB29, AT4G00560, AT4G37705, AT3G45210, AT5G38200, AT4G15790, AT5G10160, AT3G02125, AT2G31902, AT5G17900, AT3G22072, PTR1, JRG21, AT4G08263, AT1G19260, DEP, AT4G22030, PDLP4,
AT1G69523, ZFN3, SDG21, NSP5, AT2G04790, AT2G46995, AT4G36560, sks5, AT1G35120, AT2G27930, SMC6A, UGT71B5, ATMYC1, AT4G31880, AT5G28927, APTX, AT5G10210, AT1G63770, XIH, CRF3, AT2G40390, AT3G40640, SPL12, FAF3, AT2G09956,
AT3G23175, AT4G28890, AT4G12190, AT5G25560, FRO2, AKN2, AT4G03873, AT5G65120, AT4G09965, AT5G59600, AT2G15325, AT3G30805, PIP1;5, PUB26, AT3G10910, TPR13, AT1G36732, AT1G11170, GBF1, UGT74D1, AT2G29180, WIH1, AT5G21020, IPT7, AT4G11690,
PAL3, AT1G75261, PAPS3, AT5G19850, AT4G06617, TZP, SETH1, AT4G13490, MIR159a, AT4G08530, AT5G49448, COPT5, AT5G26090, AT4G11800, SKS6, AT1G25400, WUS, AAO2, AT3G46340, AT3G15534, TOC64-V, AT3G15480, IMPA-2, CYP71B38, AT1G03070,
AT3G24580, AT2G45390, AT3G20850, AT2G23808, AT1G04501, 3xHMG-box1, FRD3, AT2G25520, AT5G62340, ETT, CYP76C6, PP2-A2, MYB107, AT1G16705, AT3G21810, AT1G30757, CRD1, AT1G33475, ASPG1, AT1G13520, AT2G06885, SULTR2;1, PHO1;H1, AT5G28865, AT5G41490,
ROPGEF1, EBS, ABCB9, AT4G09430, AT1G74545, GPX2, ALP, AT5G28285, BBX9, CRK16, NHL1, RBCS3B, SPP, AT1G54550, Phox3, AT3G21300, AT5G34867, VFB2, PIMT1, AT3G56680, ELF8, AT1G57565, SWEET8, AT2G40260, AT2G05420,
HB25, AT1G27200, AT3G32930, AT4G00600, AT1G12211, BTS, AT3G05746, AT4G39952, AT3G44400, AT1G79630, TUB1, AT3G27680, TMN6, AT4G21366, GOA, AT2G43880, KRP6, AT2G20724, CXE12, FHL, AT3G49140, ARGAH1, AT4G20820, AT5G58750, AT5G04970,
AT4G33170, PSY1R, MEA, BGLU5, UGT85A1, UBP12, AT5G67640, AT5G52420, GH9B15, AT3G56275, AT2G15270, AT1G56080, AT3G62730, WNK9, ABIL3, AT4G08330, AT5G51560, AT4G24015, AGP2, AT4G04972, AT5G51800, AT3G51090, AT1G21340, AT2G01031, AT5G06520,
RXF26, AT1G13310, AT4G25235, AT4G39780, AT5G06270, DOT5, AT4G12050, ANX2, ERF110, HAB1, CAT4, TPPC, AT1G72810, AT2G24761, AT1G11620, LHT2, AT4G08765, AT3G24710, PSRP4, AT1G32460, AT4G25070, WOX12, SS2, AT3G62450, AT5G52882,
AT3G11920, AT3G50376, AT1G66800, RIE1, AT4G23030, AT5G37650, AT2G18140, AT1G54740, GPAT7, MIOX2, AT3G29520, AT3G44093, AT5G65274, IDH-V, AT2G44255, UGE2, AT1G72430, AT1G63540, CPL2, AT5G32975, ARR6, AT4G18090, LBD11, AT5G28210, NAPRT1,
AT3G53640, CYP71A12, SK6, AT3G49070, NUC, RWA4, LEC2, RPP5, AT3G46050, IPT5, AT1G67635, AT4G23580, AT1G65990, AT5G44400, DAR3, AT4G19633, AT4G29020, NAS4, AT3G63233, AT2G24170, DIN9, SHH2, XTH24, AT5G45095, AT4G08657,
AT4G26550, AT1G16858, AT2G30550, EMB2423, AT5G05130, MIR406, AT5G39470, RAB8C, AT1G75960, WIP3, AT5G11027, AT5G28010, AT2G41890, AT1G55175, AT3G51325, AT3G02832, AT3G47400, AT1G11690, ABCG10, AT4G05497, AT5G56560, AT1G42420, ARI9, AT1G52347, AT4G27875,
AT5G38960, CPL5, ABCG6, AT3G22540, AT5G45280, NOV, AT1G03050, AT5G58410, AT1G69030, AT2G29280, AT4G22090, BGAL15, AT5G51180, AT3G47170, SIP1A, ERF9, PHOS32, AT1G55030, AT5G38000, AT2G17160, AT3G42150, IRT3, AT2G33620, HMGB3, AT5G02830,
AT1G24530, ATIM, GAD5, AT5G17650, AT5G18340, AT4G32230, AT1G63340, TBL9, AT4G13572, AT5G49320, AT4G04547, AT2G27420, AT5G49665, AT5G26590, AT3G16510, AT4G16330, AT1G55700, AT1G80030, AT2G14510, AT3G58310, AT2G10040, IAA10, FRO8, AT5G62865, AT3G20640,
AT4G29780, AT5G42203, AT1G68220, AT4G16070, AT4G04405, AT2G31080, AT1G55050, AT2G35380, AT1G68700, EMB2759, AT4G34588, ATI2, BHLH101, AT1G17130, AT5G64250, CYP86A1, ERA1, PAHX, FH3, AT4G10430, AT1G52680, AT2G45840, AT4G26375, AT2G17630, AT4G13040,
PRA1.F1, SEOa, AT1G71280, AT3G07250, AT2G22050, AT1G19160, ASN3, MEE23, AT1G29090, p24delta5, AT1G21990, AT2G28720, AT4G25300, AT3G46570, ATBRXL2, AT1G20790, AT4G18340, AT1G19560, PMI1, AGP41, AT2G44670, AT3G19230, NAC042, AT1G75180, AT1G34520,
AT5G43100, NAC070, AT1G63600, WRKY53, AT3G24530, AT3G52440, AT1G47520, GSL10, AT2G15900, AT5G64343, UGE3, GL3, AT3G23300, AT1G18310, MDO1, CYP702A3, DML3, AT3G62529, AT3G63290, AT2G24370, AT4G21890, AT4G03200, CEL3, AT5G02640, AT3G55590,
AT3G54520, MEE8, PIS2, AT1G09935, AT4G16230, AT2G45161, AT2G04260, AT2G29970, AT4G16610, emb2410, AGP5, AT4G37530, UCC3, AT1G13630, AT4G19400, AT1G41860, AT4G14500, AT1G27570, AT4G30940, AT3G58430, AT4G32330, IAA14, AT1G50630, TUB2, AT1G42960,
AT2G19740, AT1G80470, ABCE3, HO4, AT2G29040, JP630, AT5G39861, AT3G49060, SVL5, AT4G01400, AT1G49520, AT5G13825, AT1G06645, AT5G38600, AT1G60320, AT2G05330, TMM, TTL4, UGD1, AT3G30705, AT2G01023, AT5G33285, AT3G33005, AT3G28600, HMGB5,
AT4G19730, BBX16, PRK6, SCP2, EXO70D3, TBP1, ADF6, AT5G61190, AT1G27270, AT5G61560, NAC077, AT5G35660, AT5G14730, AT3G19940, AT2G47560, ABIL1, AT1G50020, bZIP42, AT5G14602, AT1G17850, EXO70H4, AT5G47225, HINT3, AT4G17900, AT2G16230,
AT2G10450, AT5G59070, AT4G19940, AT1G07710, CBL9, AT3G46990, AT2G18840, UGT85A7, AT3G28940, CYP71B32, CLE1, SADHU4-1, AT1G30860, STP2, APRR4, AT1G77890, AT5G49610, AGL77, GRXS17, AT1G70600, AT1G75060, SETH3, DWA3, AT1G55760, ROPGEF6,
AT4G29690, CYP71B25, GUT2, AT3G20720, AT5G04390, CSLD1, COR413-PM1, ABCI14, AT2G34010, RTM3, CRK12, AT2G12646, AT5G61510, AT3G02510, AT2G36570, AT3G29156, AT5G62576, AT3G04960, MIR167c, AT1G57770, AT1G05020, AT3G47342, AT4G10150, AT3G48790, AT5G37920,
DEK1, AT1G21500, AT1G20360, AT4G32350, AT4G33230, SUVH3, AT4G28380, AT2G10617, AT1G15860, ALDH3F1, BSU1, AT1G08125, UGT74B1, AT5G64880, AT1G10330, ATCHX13, AT3G29774, SNC1, AT3G14970, AT1G18810, CYP86C3, AT5G62720, AT5G08090, AT5G35370, AT1G65920,
AT5G47150, SUT4, AT1G13670, AT1G19835, IQD10, RPD1, BGLU31, AT5G05910, AT3G05620, AT2G11235, AT5G51840, AT3G54410, AT3G01705, MRLK, AT3G61960, AT5G64342, EMB1923, AT5G11930, NAC086, AT3G13420, AT5G57887, AT1G13755, AT3G48380, AS2, AT4G17700,
AT5G37160, AT2G16840, SYP131, AT1G35270, GATA13, RDUF1, KLCR2, GDI, AT5G48205, AT1G09820, AT5G37200, ANNAT7, AT4G03816, AT3G14030, CPK25, AT1G26990, UGT75B2, HO3, HCF106, AT2G22270, AT1G43030, AT3G04997, AT3G56260, UGP2, AT3G49330,
AT4G24070, AT1G42120, AT3G01513, AT3G24260, FZR2, AT5G50460, RGTA2, NSP4, AT2G05082, HLS1, AT2G14830, MIR834, 4CL3, MAPKKK17, AT3G63380, AT4G30410, FAB1, AT1G11860, AT1G60240, AT1G74640, PMT6, AT3G53550, AT4G19820, AT1G49350, AT5G16410,
AT1G23050, NTRB, ABO5, AT3G21755, AT2G26390, AT1G56030, ABCB13, AT3G26880, SR1, MIR172b, AT5G59960, AT3G25450, CYP81D4, AT1G49110, AT1G80290, AT2G43120, AT2G39170, CRT1b, RPSAb, AT2G26865, AT4G03180, AT5G54990, CRL, AT2G25770, DUF2,
MYB7, AGP3, AT1G06930, AT3G45525, AT3G13825, TCP24, CYP702A2, AT1G49450, WAVE2, AT3G33030, RUG3, WAKL5, AT5G52690, AT4G23590, PGL1, AT4G19740, AT1G36936, AT1G51440, AT5G55450, AT3G29725, AT5G66070, AT1G60060, AT1G20530, AT5G25410, ICL,
RCI3, IRX3, ABCA7, AT2G07130, PLR1, AT4G16240, COPT3, GLR2.9, RBP45A, BEE3, AT2G24390, AT2G38010, AT5G40960, AT3G42550, AT1G19230, AT4G02100, MYB96, PLDGAMMA1, AT1G67310, AT2G18900, AT5G64341, AT4G24290, LYK2, scpl29, AT3G32043,
AT3G14060, AT1G61730, TET9, AT3G59730, AT1G77010, MAKR6, AT5G11730, PPa5, AT5G42591, AT1G54300, AT5G58660, RGF3, AT4G01380, AT5G05900, PORA, AT2G31550, RR20, ANAC026, NIK2, AT5G18160, BAT5, ADF5, PSAT, GBF6, RS2Z33,
EP1, AT1G09370, MIOX4, AT4G10620, ATPP2-B3, AT3G49930, GALS3, AT2G42730, AT1G63950, AT2G26730, CLC-A, AT1G06340, AT1G28640, AT1G43600, AT2G15740, AT4G11405, AT1G25480, VND7, CIPK16, AT5G53800, AT5G53940, CPK31, CXE18, UBP5, AT4G31640,
HBI1, AT2G29790, AT1G72760, AT5G41774, AT1G32890, RTFL11, AT2G21430, AT5G19170, AT5G46490, NdhT, AT5G62420, AT1G73490, AT2G36500, AT3G53590, LBD7, ABCB3, AT3G02650, AT4G34540, AT2G43160, AT3G15115, AT3G48523, HSP90.1, AT3G01572, AT1G32880, AT1G10040,
PGSIP3, AT5G38610, EULS3, AT5G23920, AT3G49220, AT5G66830, AT4G03010, AT1G61890, LCR55, MIR822, AT5G24790, IPS1, AT5G65207, AT1G43610, CYP71B24, MYB13, AT2G28270, P4H2, RTFL19, ILR1, AT1G17780, AT3G56880, AT1G33710, ALDH5F1, AT2G05360,
MIPS2, CMT3, AT3G14452, AT2G03690, NPY5, AT5G39995, NDL3, PME61, AT2G15330, AT2G35070, AT1G59850, COBL10, AT3G59580, GATA9, AT3G54780, RS2Z32, AT4G26240, AT5G64110, VHA-A, AT1G48230, AT4G30230, AT4G05592, SHM1, ATSMC2, PPa3,
CESA6, TIL2, WOX14, IAA9, PTR3, AT1G66110, AT5G35110, AT2G40095, AGT, AT3G60380, AT3G45540, NRAMP6, LRL3, SCN1, BLOS1, AT5G23170, AT1G73180, AT1G65830, AT1G04890, OPT7, AT3G26935, emb2444, AT3G26805, BGLU47, AT4G10400,
AT1G48490, AT3G61720, SHH1, RFI2, TSA1, AT4G19220, AT3G62070, AT4G09440, RTFL15, AT2G28580, AT2G04050, AT4G09150, GATA2, AT5G63820, AT5G61280, AT1G26640, AT3G46890, ACS5, AT3G02400, AT2G28315, AT4G06494, AT5G19640, SRFR1, MIR173, AT1G60010,
CCL, AT4G21780, AT1G08790, AT3G19540, AT5G38344, AT1G72500, AT4G15590, AT1G48530, AT5G34839, AT1G29465, RLP9, AT1G54440, AT3G06090, UVR3, SUVH9, SWEET9, AT3G03405, AT3G13840, AT2G16580, FHY1, AT1G33440, AT4G14743, AT3G21130, U6-29, UGT85A4,
AT1G47610, MIR416, AAT, AT4G30050, AT2G45750, PUX3, AT2G07150, ABCG11, AT3G15450, AT5G29024, RHS13, AT3G32040, AT4G16490, TBL20, AT3G05602, AT4G11910, AT5G26190, AT1G65160, AT3G05858, TAP38, AT3G46690, SKIP1, HDK, AT3G23620, AT5G28220,
AT1G36880, IDD14, AT1G53180, AT1G71940, LATE, AT5G04980, BBX10, PEN1, AT3G61310, AT2G16880, AT2G42900, BIG, AT1G33320, AT1G13640, PP2-A7, AT4G03660, GLIP1, AT2G24700, AT1G49750, AT3G05220, AT3G02480, SOS3, AT1G10690, AT2G13116, AT5G12110,
CLE10, AT1G42924, AT1G22480, CYP81D8, MYA1, PRB1, AT5G59690, AT1G53625, FH4, AT1G79245, AT4G30450, IREG2, AT5G44680, AT3G15700, AT1G17820, AT2G26610, AT1G24212, LLG1, MYB68, AT5G15700, GGT3, AT2G27080, AT1G23710, CW9, AT2G17490,
AT4G38940, AT2G15130, AT1G59865, AT1G20720, AT2G41451, AT1G67340, IRX12, AT4G07945, AT1G14710, AT5G54165, AT2G32970, AT5G56820, RGLG2, AT2G48075, AT4G06654, AT2G24110, AT-HSFA5, BRH1, SVL4, PRK2A, AT1G72510, AT2G32710, CPK26, AT1G64295, AT1G66860,
AGC2-1, TBL19, AT5G06470, PIP3, IBR1, AT5G39380, AT3G19200, AT2G23110, CLPP4, AT4G01030, AT2G03380, AAP4, MYB49, HB-8, UKL3, LIS, CER7, AT1G31935, AT5G19630, AT1G67328, KNAT3, AT1G51650, FRO3, AT5G24775, AT1G78400,
UMAMIT11, AT5G66260, PERK4, RBL4, AT1G60900, UBC26, AT1G09920, AT3G60972, GH9B12, AT2G34910, PETC, OFP7, AT5G39863, AT1G43010, ABCA12, AT5G01380, MEE26, AT2G02890, A7, AT4G06525, XIA, SGR2, AT5G28180, SPL2, AT5G52410,
AT2G33680, FUC1, CYCA3;3, AT2G47310, AT5G56890, AT4G04404, AT5G19473, AT1G13500, NBP35, HSFA3, AT1G10417, ORP4A, AT3G61500, DUF7, AT4G29120, AT5G41710, AT1G05990, AT3G15055, AT1G43895, AT1G58060, AT5G11560, AT1G76230, ACYB-2, URH1, SNG1,
TT4, ACOS5, EIL2, ATG18B, AT5G46560, MUTE, MYB61, AT5G15550, AT1G52490, AT1G30910, AT1G41760, AT5G44540, ECT8, RING1, AT2G05970, AT1G34095, AT1G03400, APK2A, AT5G66950, LAC17, RLP6, AT3G43431, AT4G28570, AT1G03670, AT3G16610,
AT4G12520, ATG8H, AT1G79130, CPK16, PSAG, AT3G13700, ABCB7, AT5G43520, AT5G03390, RABG1, AT2G02900, AAE12, AT4G26580, AT5G22850, AT4G06594, KUP5, AT3G11673, AT3G25120, GALS2, AT2G04190, AT1G66210, AT3G49300, AT5G39390, AT4G10820, SYTB,
CuAO1, AT5G51890, AT3G12775, AT3G27200, AT4G03935, AT2G42300, AT1G55880, RHA3B, WRKY50, AT1G66660, AT1G53330, LCL1, AT5G54240, ERCC1, AT1G27090, TAF11, ACD5, AT2G18193, AT4G25550, AT1G80150, AT3G18120, CAMS1, MAPKKK19, RLP51, AT3G55160,
PDLP7, SBT4.12, AT3G23460, AT2G31390, AT5G41390, AT3G61035, ROS3, AT2G06822, AT3G25430, AT4G19110, AT1G28570, GLIP6, LHCA4, BHLH32, AT1G09650, ACLB-2, AT4G06554, AT4G19045, AT1G59550, AT3G60960, UBP8, CLV1, RHS19, CSI1, NPC3,
AT4G23440, AT1G11670, AT1G04840, AT4G34380, AT2G28810, AT4G37553, AT4G08550, POLGAMMA2, MIR172d, WRKY75, AT4G18282, AT3G57100, AT4G37690, ABCG19, AT1G79720, BOB1, AT2G01610, GSTF4, DiT1, AT1G78520, AT4G12617, AT1G35420, AT5G24430, CRK32, UBQ8,
AT4G34930, AT4G20200, AT3G22770, AT1G68470, CAX1, AT1G43835, AT4G18335, AT2G41150, AT4G09455, AT5G65840, UCNL, CYP76C3, AT4G10613, AT5G56990, AT3G26390, TIL, AZI1, COW1, PTAC6, AT2G19910, EXPA5, CYP705A33, AT1G06923, HB16, SK16,
AT5G28900, AT2G14430, AT3G11380, AT3G42890, RDR2, AT3G25200, GSNAP, AT2G06845, SHB1, AT4G32670, AT5G51360, AT3G50640, AT3G61185, AT2G05120, AT1G33670, AT3G56180, AT5G03668, AT3G57540, AT1G06090, AT1G78230, AT2G10253, AT1G55240, AT2G05812, AT3G26130, AT1G07190,
AT5G15200, AT5G16070, AT3G58347, AT2G21560, AT4G15610, AT4G10596, OFP17, AT5G58000, CYP96A4, AT1G54640, AT1G49050, UMAMIT28, AT3G03000, AT3G50900, AT3G55240, MPK5, AT4G30250, AT1G35340, AT3G57450, AT1G43910, LPP3, VLN1, SDE3, AT4G32510, AT1G15800,
EXL2, AT1G63300, AT1G51802, AT1G08890, AT5G67430, DPB, RPN13, AT5G27920, AT2G18330, AT2G18465, AT2G46375, GXM2, TBL22, AT3G44005, TBL37, AT4G35985, AT5G61110, AT1G61610, AT5G49790, AT4G32140, AT5G61570, AT1G79390, CEP3, AT4G26880, IQD3,
AT1G70970, AT2G06840, CYP709B3, AT5G48940, AT5G04810, ACR8, MYB115, AT3G03776, AT4G19150, AT3G56600, AT1G30710, AT1G77932, AT4G34780, AT2G07213, AT5G46530, AT2G34030, SCRL23, RHS18, AT5G55980, ckl10, DRH1, AT4G20800, ERD2, AT1G62981, VTE5,
AT3G09975, AT4G30872, AT5G31122, AT5G63130, RGP1, AT2G36710, AT5G61180, AT5G47070, NAGS1, AT3G19390, AT1G52660, AT4G35820, AT3G44840, sks4, CLC-C, RAC2, RALFL24, AT3G61390, AT1G78190, AT1G52640, OFP14, DG1, UXS4, AT1G75200, AT5G04690,
AT1G12990, AT1G43940, AT4G08096, AT3G18050, TOC159, AT1G48810, AT4G07803, AT2G14700, AT5G02920, AT2G34730, AT3G46840, AT2G25420, CNGC7, OFP6, AT4G04420, UBC18, AT3G06640, AT3G50751, ANNAT4, AT1G73350, PKS2, AT1G66190, AT3G13010, AT1G01180, AT1G48780,
AT3G25290, AT5G49870, AT3G45910, AT2G26240, AT1G35760, AT1G66450, AT3G49890, AT5G03510, SUT2, AT5G53420, SCRL13, AT5G57060, JAG, AT1G59453, AT4G30825, CAF1a, AT3G05685, AT1G49900, AT1G61420, PBP1, AT3G44630, AT5G28465, AT3G50380, GATA6, AT4G36988,
AT2G33430, AT1G53285, AT1G75600, TGA1, CLE12, SEH, AT5G25330, AT2G32315, AT1G57850, CYP79C1, AT3G25572, OZF1, EXPA15, AT2G01818, AT1G40104, AT1G10400, AT1G04457, AT4G24060, AT1G68330, AT5G37410, MYB19, AT4G20450, AT1G08160, BG3, AT4G30030,
AT2G23710, AT1G74320, AT2G31560, AT1G60300, AT4G10520, RGL3, AT4G20250, UGT74E2, AT5G01740, AT2G04850, AT5G24510, AT1G51580, AGC1.7, AGL78
